# mitochondrial complex IV deficiency nuclear type 3

Organism: Xenopus tropicalis
Source: Alliance of Genome Resources disease annotations
Evidence codes: IEA electronic annotation

A COX deficiency, benign infantile mitochondrial myopathy that has material basis in homozygous or compound heterozygous mutation in the COX10 gene on chromosome 17p12.

Associated genes (1):
- cox10 (cytochrome c oxidase assembly factor heme A:farnesyltransferase COX10): implicated via orthology, IEA based on COX10 (Hsa)

Identifier: DOID:0070492
Synonyms: MC4DN3
Parent terms: is a autosomal recessive disease; is a COX deficiency, benign infantile mitochondrial myopathy
